# HP_PROLONGED_BLEEDING_FOLLOWING_CIRCUMCISION

Organism: Homo sapiens
Source: MSigDB 2026.2.Hs, Human Phenotype Ontology

Prolonged bleeding following circumcision. Bleeding that persists for a longer than usual time following circumcision. []

Members (15):
- F13A1 (coagulation factor XIII A chain)
- F13B (coagulation factor XIII B chain)
- F2 (coagulation factor II, thrombin)
- F5 (coagulation factor V)
- F8 (coagulation factor VIII)
- FGA (fibrinogen alpha chain)
- FGB (fibrinogen beta chain)
- FGG (fibrinogen gamma chain)
- GGCX (gamma-glutamyl carboxylase)
- ITGA2B (integrin subunit alpha 2b)
- ITGB3 (integrin subunit beta 3)
- LMAN1 (lectin, mannose binding 1)
- MCFD2 (multiple coagulation factor deficiency 2, ER cargo receptor complex subunit)
- RBM8A (RNA binding motif protein 8A)
- VKORC1 (vitamin K epoxide reductase complex subunit 1)

Exact source: HP:0030137
